# larval thoracic lateral multidendritic neuron ldaA

Organism: Drosophila melanogaster
Source: FlyBase phenotype annotations (phenotypic class, or the anatomical structure affected)

Most ventral multidendritic neuron of the larval thoracic lateral cluster.

Genes whose perturbation gives this phenotype (2):
- robo1 (roundabout 1): robo1<4> PMID:14651924; robo1<1> PMID:14651924
- sli (slit): sli<2> PMID:14651924

Identifier: FBbt:00002031
Synonyms: thoracic lda
Parent terms: is a dendritic arborizing neuron; is a larval thoracic lateral multidendritic neuron
